GTF2I
Homo sapiens, miEAA, miRTarBase mature

microRNAs (17):
hsa-miR-21-5p hsa-let-7b-5p hsa-miR-484 hsa-miR-3646 hsa-miR-335-3p hsa-let-7a-5p hsa-let-7e-5p hsa-miR-1252-3p hsa-miR-3121-3p hsa-miR-3671 hsa-miR-1305 hsa-miR-10a-3p hsa-miR-99a-5p hsa-miR-607 hsa-miR-580-5p hsa-miR-1229-3p hsa-miR-23b-3p
